Organism: Homo sapiens
Source: Rat Genome Database disease ontology annotations
Evidence codes: IAGP association of genotype and phenotype

Genes annotated directly (2):
- SHH (sonic hedgehog signaling molecule): IAGP PMID:18463159; IAGP PMID:20569257
- LMBR1 (limb development membrane protein 1): IAGP from ClinVar; IAGP from OMIM; IAGP from ClinVar PMID:10937618; 2 more

Disease: preaxial polydactyly II
A polydactyly characterized by the presence of 3 phalanges within the thumb that has material basis in heterozygous mutation in the ZRS, a regulatory element of SHH, on chromosome 7q36.
Identifier: DOID:0060986
Synonyms: polydactyly of a triphalangeal thumb; POLYDACTYLY OF TRIPHALANGEAL THUMB; PPD2; TPT; TPT-PS syndrome; triphalangeal thumb with polydactyly
Parent terms: is a autosomal dominant disease; is a Congenital Foot Deformities; is a Preaxial Polydactyly
Child terms with annotated genes: Patterson Stevenson Syndrome (2)
